PMC4652995-oncotarget-06-20160-s002.xlsx-UP In PDX-Supplemental Table 1 Part II Genes Up-Regulated In PDX
Homo sapiens, Enrichr library Rummagene signatures

Study: PMC4652995
Set type: gene sets mined from supplementary tables of open-access papers
Resource: https://rummagene.com/

Labelled up (67):
ST8SIA2 USP37 ARL2BP RCC1L SLC6A6 MCM6 TMPO UNG TNIP3 DHFR KCTD2 ZNF207 ACTG2 DDX39A CTPS1 MMP13 SEC31B MAF RPS15 TUBB6 PPIA BTBD9 CDK12 SP4 ARHGEF39
DHFR2 FGF10 NELFCD YWHAE BRCA1 GINS4 XRCC3 UHRF1 KMT5A SIGMAR1 MRTFA UQCC6 NFIX FAM120C GPD2 G3BP2 PBK SAE1 COX6A1 CDC45 PSMD2 CXCL14 DDX23 ADAMTS2 CDC25A
PRIM2 SCN1B DDX3X RPP14 NUP85 NUP205 PDE12 TIA1 PPA2 MAZ GDAP1L1 PHOSPHO1 MCM7 FBXW12 TPPP3 TRAIP EZH2
